leprosy
Saccharomyces cerevisiae S288C, Alliance of Genome Resources disease annotations

A primary bacterial infectious disease that results in infection located in superficial peripheral nerves, located in skin, located in mucous membranes of the upper respiratory tract, located in anterior chamber of the eyes, or located in testes, has material basis in Mycobacterium leprae, which is transmitted by aerosol spread from infected nasal secretions to exposed nasal and oral mucosa. The infection has symptom skin lesions, has symptom sensory loss, has symptom motor loss and has symptom eye damage.

Identifier: DOID:1024
Synonyms: Hansen's disease; Hansen disease; Leprosies; TLR1-RELATED CONDITION
Parent terms: is a primary bacterial infectious disease; is a testicular disease; is a eye disease; is a peripheral nervous system disease; is a Mycobacterium Infections; is a upper respiratory tract disease
Evidence codes: IEA electronic annotation

Associated genes (5):
- SMF3 (putative divalent metal ion transporter SMF3): implicated via orthology, IEA based on SLC11A1 (Hsa)
- CTS2 (putative chitinase): marker via orthology, IEA based on CHIT1 (Hsa)
- ECM38 (gamma-glutamyltransferase): marker via orthology, IEA based on GGT1 (Hsa)
- SMF1 (divalent metal ion transporter SMF1): implicated via orthology, IEA based on SLC11A1 (Hsa)
- SMF2 (divalent metal ion transporter SMF2): implicated via orthology, IEA based on SLC11A1 (Hsa)
